# TG(20:3n6/20:5(5Z,8Z,11Z,14Z,17Z)/20:3n6)

Organism: Homo sapiens
Source: Harmonizome dataset HMDB Metabolites of Enzymes
Set type: metabolite
Association: protein-metabolite associations by manual literature curation
Measurement: association by literature curation

Genes (34):
CD36, LIPC, CES1, P4HB, PLB1, LPL, MOGAT3, MTTP, LIPG, DGAT2, PNLIPRP1, CPT1B, APOA1, APOC3, MOGAT2, MGLL, PNPLA3, LIPE, CPT2, CEL, APOA4, MOGAT1, SLC27A1, PNLIP, APOE,
APOB, PNPLA4, LIPA, PNLIPRP2, APOA5, CETP, DGAT1, LIPF, CPT1A

Link: http://www.hmdb.ca/metabolites/HMDB53965
